SIZ1
Saccharomyces cerevisiae, YeastEnrichr library PPI Hubs BioGRID 2018

Set type: interaction partners of the named gene

Genes (106):
INO80, RSC9, MRN1, RFC1, RET2, SHS1, YHR214C-B, CSE4, DHH1, FRA1, WHI3, POL2, TIF4632, YGR126W, CDC39, FAR1, TP53, CCR4, EXO1, SPP41, TSL1, SPT16, NAB2, CDC11, HRQ1,
HST1, GPD2, SET1, VPS27, IRC20, RPN11, ARP8, ILV1, CDC10, RIM1, RPB3, RFC3, ARP4, SHO1, SLX5, SWI1, YPK1, SMT3, SLX8, APL3, RPN13, SOL2, BUD3, SXM1, CDC12,
CYC8, SRS2, TOP2, LEU1, TUP1, SAW1, SWI3, CDC3, CSM2, YGP1, PRP11, DPB2, KAP114, ISW1, RFC4, IES1, MOT1, POL30, HAP1, RTT102, PTP1, SUM1, RPN3, HOF1, TOP1,
FZF1, MSS4, SNF5, NNR2, NSE5, RAD52, RVB2, MET17, RAD1, RSP5, DBP5, RSC8, GSY1, PDR12, MLP2, BBC1, VTS1, ARP9, FPR4, NAP1, LIF1, RANGAP1, HEK2, MSN5, HIR1,
PPH22, PDR1, UBC9, MCM6, NPA3, RTT103
